Organism: Canis lupus familiaris
Source: Gene Ontology annotations
Aspect: biological process
Evidence codes: IEA electronic annotation

Genes annotated directly (1):
- NOTCH1 (notch receptor 1): involved in, IEA

GO term: negative regulation of pro-B cell differentiation
Any process that stops, prevents or reduces the frequency, rate or extent of pro-B cell differentiation.
Identifier: GO:2000974
Synonyms: negative regulation of pro-B lymphocyte differentiation
Parent terms: is a negative regulation of lymphoid progenitor cell differentiation; is a regulation of pro-B cell differentiation
Regulates: negatively regulates pro-B cell differentiation
